Gene-disease associations from all sources, text mining included, DisGeNET
Organism: Homo sapiens

Dent disease 1: CLCN5, OCRL, BSND
Dent disease type 1: CLCN5, ALB, SLC9A3
Dent disease type 2: OCRL
Dental Calculus: COL1A1, VDR
Dental Pulp Diseases: ATP6V1C1, DKK1
Dental Pulp Necrosis: MMP2, CCL4, CCL20, SCAP, CTNNBL1
Dental Pulp Stone: DSPP, FGF3, GALNT3
Dental abscess: DMP1, ENPP1, PHEX
Dental caries pit and fissure: KPNA4, PIP5K1B
Dental cyst: AKT1
Dental enamel pits: AMBN, DLX3, ITGB6, TSC1, TSC2
Dental plaque induced gingivitis: IL6, IL1A, IL1B, TNF
Dentin bridge: GLB1, SLC2A2, SLC2A4, SETD2, SOST
Dentin dyspalsia, Shields type 2: DSPP, SPP1
Dentin dysplasia, type 1: SMOC2, DSPP, VPS4B, SSUH2, CDH11
Dentinogenesis imperfecta - Shield's type III (disorder): DSPP, AKR1C1, AKR1C2
Dentinogenesis imperfecta limited to primary teeth: DSPP, SMOC2
Dentinogenesis imperfecta without osteogenesis imperfecta: DSPP, TDP2, AKR1C2
Dentinogenic Ghost Cell Tumor: CTNNB1
Dentofacial Deformities: ESR1, ENPP1
Deoxyguanosine Kinase Deficiency: DGUOK, SAMHD1, MPV17, TFAM
Dependency on intravenous nutrition: SKIV2L, TTC37, FOXP3
Dependent Personality Disorder: DRD4
Depersonalization: BDNF, CAPS, HTR2A
Depigmentation/hyperpigmentation of skin: AKT1, USP9X, ST3GAL5
Depigmented fundus: GPR143
Depletion of components of the alternative complement pathway: CFH
Depletion of mitochondrial DNA in liver: DGUOK
Depletion of mitochondrial DNA in muscle tissue: TK2
Depression aggravated: IL6
Depression in old age: APOE
Depression suicidal: TGFB1
Depressive personality disorder: DPYD
Depth of anterior chamber of eye: ABCC5
Derangement of temporomandibular joint: MPO
Derealization: TRPV4, CAPS, ATF7IP
Dermal Fibroma: CD34, MDM2
Dermatan sulfate excretion in urine: ARSB, GUSB, IDS
Dermatitis acneiform: BRAF, GPT, NRAS
Dermatitis verrucosa: FLT4, PKD2L1
